Organism: Homo sapiens
Source: GTRD 20.06 (part 1 of 3)
Method: at least one ChIP-seq meta-cluster of the factor in the promoter, -1000 to +100 bp from the transcription start site

Bound genes (6584):
7SK, AAGAB, AAMDC, AAMP, AAR2, AARS2, AASDH, ABCA10, ABCA11P, ABCA15P, ABCB9, ABCC1, ABCC3, ABCC5, ABCF2, ABCG1, ABHD12, ABHD14A, ABHD14A-ACY1, ABHD14B, ABHD16A, ABHD2, ABI2, ABL2, ABLIM1,
ABR, ABRAXAS1P1, ABT1, ABTB1, AC002310.4, AC002384.1, AC002470.1, AC003092.1, AC003101.2, AC003685.1, AC003988.1, AC004231.3, AC004691.1, AC004702.1, AC004817.3, AC004839.2, AC004869.2, AC004917.1, AC005154.3, AC005154.4, AC005180.2, AC005256.1, AC005288.1, AC005304.1, AC005332.1,
AC005355.1, AC005523.1, AC005540.1, AC005632.3, AC005696.1, AC005703.1, AC005785.1, AC005786.2, AC005828.4, AC005837.4, AC005912.2, AC005921.2, AC006159.2, AC006483.2, AC006581.1, AC007249.1, AC007349.1, AC007950.2, AC007998.4, AC008063.2, AC008080.3, AC008147.1, AC008280.3, AC008438.2, AC008572.1,
AC008662.1, AC008703.1, AC008805.2, AC008957.3, AC009093.4, AC009093.6, AC009126.1, AC009133.4, AC009163.6, AC009486.1, AC009902.3, AC010198.1, AC010201.1, AC010271.2, AC010327.5, AC010333.3, AC010504.1, AC010761.2, AC010834.1, AC011337.1, AC011445.2, AC011601.1, AC011731.1, AC011815.1, AC012055.1,
AC012065.1, AC012464.3, AC013356.3, AC013403.2, AC013451.2, AC013509.1, AC013565.3, AC013724.1, AC015726.1, AC015795.1, AC015912.3, AC015936.2, AC016526.4, AC016722.3, AC016831.1, AC016907.2, AC017002.1, AC017100.1, AC018521.3, AC018653.1, AC019197.1, AC019254.1, AC019349.1, AC020659.2, AC020900.1,
AC021192.1, AC021678.2, AC021979.2, AC022034.4, AC022146.2, AC022182.1, AC022400.4, AC022509.4, AC022784.6, AC022903.1, AC022916.1, AC022916.4, AC025370.1, AC025423.1, AC026191.1, AC026316.2, AC026401.2, AC026471.1, AC026785.3, AC026803.1, AC026803.2, AC027237.4, AC027335.1, AC027373.1, AC027801.3,
AC034102.3, AC034102.7, AC034223.1, AC037486.1, AC044839.2, AC044849.1, AC051619.8, AC051649.1, AC062015.1, AC063962.1, AC064801.1, AC064805.1, AC064836.3, AC067817.1, AC068234.3, AC068418.1, AC068675.1, AC068790.2, AC068790.3, AC068880.3, AC068898.2, AC069079.1, AC069209.1, AC069213.1, AC073283.2,
AC073314.1, AC073389.1, AC073530.1, AC073957.1, AC074029.3, AC074286.1, AC078777.1, AC078850.2, AC079305.1, AC079313.2, AC079790.1, AC079801.1, AC080129.1, AC082651.4, AC084018.2, AC084346.1, AC084864.1, AC084871.1, AC087190.2, AC087289.2, AC087289.5, AC087388.1, AC087430.1, AC087521.3, AC087623.1,
AC087623.3, AC087664.1, AC090409.1, AC090559.2, AC090587.2, AC091212.1, AC091564.6, AC091588.2, AC091820.2, AC091962.1, AC092067.1, AC092142.2, AC092143.2, AC092265.1, AC092295.1, AC092435.1, AC092675.1, AC092687.2, AC092807.2, AC092807.3, AC092944.1, AC093010.2, AC093152.1, AC093424.1, AC093503.1,
AC093512.1, AC093591.2, AC093620.1, AC093843.1, AC093904.1, AC093916.1, AC096920.1, AC096992.2, AC097372.1, AC099541.1, AC099550.1, AC099681.2, AC100791.1, AC100830.2, AC100835.1, AC100861.2, AC103740.2, AC104063.1, AC104123.1, AC104662.2, AC104961.1, AC104984.1, AC105206.1, AC105275.2, AC106028.2,
AC107072.1, AC108136.1, AC108142.1, AC108751.4, AC109347.2, AC109460.4, AC110769.2, AC112495.1, AC113331.1, AC113418.1, AC114489.1, AC115102.1, AC116036.2, AC117383.1, AC117386.2, AC117394.2, AC118755.1, AC121338.1, AC123595.1, AC123595.2, AC124276.1, AC124944.1, AC125494.1, AC125494.3, AC126178.1,
AC126696.1, AC127024.2, AC127024.3, AC127496.5, AC127521.1, AC127522.1, AC131235.3, AC131934.1, AC132872.1, AC134682.1, AC135048.3, AC135050.4, AC135371.1, AC137630.3, AC137735.1, AC138057.1, AC138512.1, AC138965.2, AC139530.1, AC139887.1, AC140725.1, AC144450.1, AC145285.6, AC233280.1, AC233992.3,
AC242426.2, AC242426.3, AC243585.2, AC243965.2, AC244250.1, AC245052.1, AC254633.1, ACAA1, ACAA2P1, ACACB, ACAD9, ACADVL, ACAP3, ACBD3, ACCS, ACCSL, ACIN1, ACLY, ACOD1, ACOT7, ACOX1, ACOX2, ACP5, ACRBP, ACSF2,
ACSF3, ACSL3, ACSL6, ACSM1, ACSS2, ACTB, ACTG1, ACTMAP, ACTN1, ACTN4, ACTR1B, ACTR3, ACTR3B, ACTR3C, ACVR1, ACYP2, ADAM12, ADAM19, ADAMTS1, ADAMTS12, ADAMTS3, ADAMTS6, ADAMTSL3, ADAP1, ADAT2,
ADAT3, ADCY7, ADCY9, ADGRA2, ADGRB2, ADGRF4, ADGRG1, ADGRG3, ADGRG6, ADGRL1-AS1, ADGRL2, ADHFE1, ADIPOR1, ADISSP, ADK, ADM, ADNP, ADNP2, ADO, ADORA1, ADORA2A, ADPRS, ADRA1D, ADRM1, ADSS1,
ADTRP, AF064860.1, AF111169.3, AF121898.1, AF124730.1, AF127936.1, AF279873.3, AFAP1, AFAP1L2, AFDN, AFF1, AFG2B, AFG3L2, AFP, AGAP3, AGBL1, AGFG1, AGK, AGK-DT, AGPAT1, AGPAT4, AGTRAP, AHCYL1, AHCYL2, AHDC1,
AHI1, AHNAK, AHNAK2, AHR, AIDA, AIFM2, AIG1, AIM2, AIRIM, AJUBA, AK5, AKAP10, AKAP11, AKAP2, AKAP7, AKIRIN1, AKNA, AKNAD1, AKR1B1, AKR1C1, AKR7A2, AKT1S1, AKT3, AL021408.1, AL023806.1,
AL023881.1, AL031123.2, AL031432.3, AL031665.2, AL031848.2, AL033381.2, AL033384.1, AL034548.1, AL035045.1, AL049775.2, AL049775.3, AL109811.4, AL109945.1, AL109976.1, AL118558.3, AL121583.1, AL121612.1, AL121890.5, AL121906.1, AL122008.1, AL133346.1, AL135905.1, AL135923.1, AL136115.1, AL136298.1,
AL136376.1, AL136982.7, AL137071.1, AL137802.2, AL138767.1, AL138966.2, AL139035.1, AL139099.4, AL139142.1, AL139280.1, AL139383.1, AL139412.1, AL139420.2, AL157813.1, AL158151.4, AL158817.1, AL158847.1, AL160004.1, AL160408.4, AL161640.1, AL161668.1, AL161937.1, AL162171.1, AL162231.2, AL163953.1,
AL352984.1, AL353651.1, AL353708.3, AL353771.1, AL354892.1, AL354919.1, AL355075.3, AL355490.2, AL356441.1, AL356859.1, AL357033.3, AL357500.1, AL358790.1, AL358933.1, AL359182.1, AL359636.1, AL359710.1, AL360012.1, AL360268.1, AL365295.1, AL365436.2, AL392046.1, AL392086.1, AL392172.1, AL449423.1,
AL450345.1, AL450468.2, AL451085.1, AL451137.2, AL512488.1, AL512625.2, AL513314.1, AL513314.2, AL513320.1, AL513321.2, AL513412.1, AL583722.1, AL589990.1, AL590068.1, AL590133.1, AL590666.1, AL590822.1, AL592146.1, AL592164.1, AL603840.1, AL627171.1, AL645608.2, AL645941.1, AL662844.4, AL669970.2,
AL683813.1, AL731566.3, AL731577.1, AL731577.2, ALAD, ALCAM, ALDH18A1, ALDH1A2, ALDH2, ALDH3A2, ALDH3B1, ALDH5A1, ALDH7A1, ALDOA, ALG1, ALG10, ALG13, ALG14, ALG3, ALG5, ALKBH1, ALKBH3, ALKBH3-AS1, ALKBH8, ALMS1,
ALOX12, ALOXE3, ALPK2, ALS2, ALYREF, AMACR, AMFR, AMN1, AMOTL1, AMOTL2, AMPD3, AMT, AMZ2, AMZ2P1, ANAPC10, ANAPC11, ANAPC15, ANAPC2, ANAPC4, ANGPT1, ANK1, ANK2, ANK3, ANKH, ANKLE2,
ANKMY1, ANKRD1, ANKRD10, ANKRD11, ANKRD11-AS2, ANKRD13B, ANKRD17, ANKRD22, ANKRD24, ANKRD28, ANKRD40, ANKRD46, ANKRD55-AS1, ANKS1B, ANKS6, ANKUB1, ANO10, ANO2, ANP32B, ANP32E, ANPEP, ANTXR2, ANXA1, ANXA11, ANXA2,
ANXA2R, ANXA2R-AS1, ANXA3, AOAH, AOC1, AOPEP, AOX1, AP000474.1, AP000640.1, AP000769.2, AP000864.1, AP000936.1, AP000997.3, AP001107.3, AP001160.3, AP001172.2, AP001180.2, AP001267.4, AP001363.2, AP001437.1, AP001596.1, AP001970.1, AP003027.1, AP003059.2, AP003123.1,
AP003419.3, AP003469.3, AP003555.1, AP004609.1, AP005137.2, AP005264.4, AP006621.4, AP1G1, AP1M1, AP1M2, AP2A2, AP2B1, AP2M1, AP2S1, AP3B1, AP3M2, AP3S2, AP4B1, AP4M1, AP5B1, AP5Z1, APBA2, APBA3, APC2, APCDD1L,
APCDD1L-DT, APLF, APOBEC1, APOBEC3B, APOBEC3C, APOBEC3D, APOL2, APOL3, APOLD1, APOM, APOO, APTX, AQP1, AQP10, AQP3, AQP5, AQP5-AS1, AQP7, AQP8, AQR, ARAP1, ARAP2, ARAP2-AS1, ARC, ARF4,
ARF6, ARFGEF3, ARG2, ARHGAP10, ARHGAP17, ARHGAP21, ARHGAP24, ARHGAP25, ARHGAP26, ARHGAP28, ARHGAP29, ARHGAP31-AS1, ARHGAP32, ARHGAP35, ARHGAP44, ARHGAP9, ARHGDIA, ARHGDIB, ARHGEF1, ARHGEF10, ARHGEF12, ARHGEF16, ARHGEF17, ARHGEF19, ARHGEF2,
ARHGEF2-AS1, ARHGEF25, ARHGEF40, ARHGEF6, ARID1A, ARID1B, ARID3A, ARID5B, ARIH2, ARL1, ARL14, ARL14EPL, ARL16, ARL6IP1, ARL6IP5, ARL6IP6, ARL8B, ARMC5, ARMC9, ARMCX6, ARMH1, ARMH3, ARNT2, ARPC1A, ARPC1B,
ARPC2, ARPC3, ARPC4, ARPC4-TTLL3, ARPC5L, ARPP21-AS1, ARRB2, ARRDC1, ARRDC1-AS1, ARRDC2, ARRDC3, ARRDC3-AS1, ARRDC4, ARSG, ARSJ, ARTN, ARVCF, ASAH1, ASAP1, ASB1, ASB2, ASB8, ASCC1, ASCC2, ASF1B,
ASIC2, ASPNAT, ASPSCR1, ASRGL1, ASXL1, ATAD2B, ATAD5, ATE1, ATF2, ATF3, ATF5, ATF6, ATF6-DT, ATF6B, ATG10, ATG101, ATG16L1, ATG16L2, ATG2A, ATG5, ATG7, ATG9B, ATL2, ATOSB, ATOX1,
ATP10B, ATP11C, ATP13A4, ATP1A1, ATP2B4, ATP2C1, ATP5MC1, ATP5MC2, ATP5MFP1, ATP5MK, ATP6V0A1, ATP6V0CP3, ATP6V0D1, ATP6V0D2, ATP6V1C1, ATP6V1D, ATP6V1FP1, ATP6V1G2, ATP6V1G2-DDX39B, ATP7B, ATP8B1-AS1, ATP8B2, ATP8B3, ATP9B, ATPAF1,
ATPAF2, ATR, ATXN10, ATXN2, ATXN2-AS, ATXN2L, ATXN7L2, ATXN7L3, ATXN7L3B, AURKA, AURKAIP1, AXDND1, AXL, AZIN1, B3GALNT2, B3GALT4, B3GALT6, B3GALT9, B4GALT1, B4GALT5, B4GALT6, BAALC, BABAM1, BACH2, BAG2,
BAG3, BAG6, BAIAP2, BAK1, BAMBI, BANF1, BANK1, BARD1, BAZ1A-AS1, BAZ2A, BBC3, BBOX1-AS1, BBS2, BBX, BCAN-AS2, BCAP29, BCAR1, BCAR3, BCAS4, BCDIN3D, BCKDK, BCL11B, BCL2, BCL2A1, BCL2L1,
BCL2L13, BCL2L15, BCL3, BCL6, BCL7A, BCL9, BCL9L, BCORL1, BCR, BCRP2, BCS1L, BDH1, BDKRB1, BDP1, BECN1, BEND6, BEND7, BEST3, BET1, BFAR, BFSP1, BGLAP, BHLHA15, BHLHE22-AS1, BHLHE40,
BHLHE40-AS1, BIN1, BIRC2, BLCAP, BLID, BLMH, BLOC1S2, BLOC1S5, BLOC1S5-TXNDC5, BLZF1, BMAL1, BMF, BMP1, BMP2K, BMP2K-DT, BMPR2, BMS1, BNC2, BNC2-AS1, BNIP1, BNIP2, BOLA1, BORCS5, BORCS7, BORCS8,
BPHL, BPI, BPTF, BRAF, BRD2, BRINP2, BRIX1, BROX, BSDC1, BSG, BSN, BSN-DT, BTBD1, BTBD19, BTG1, BTG2, BTG2-DT, BTK, BTRC, BUD23, BUD31, BYSL, BZW1, BZW2, C10orf95-AS1,
C11orf21, C11orf24, C11orf68, C11orf71, C11orf86, C12orf57, C12orf76, C14orf93, C16orf95, C17orf75, C19orf12, C19orf33, C19orf47, C19orf81, C1orf105, C1orf116, C1orf167, C1orf226, C1orf35, C1orf53, C1QTNF6, C2-AS1, C20orf141, C2CD4D, C2orf76,
C2orf78, C2orf92, C3, C3AR1, C4orf36, C4orf46, C4orf51, C4orf54, C5AR1, C6orf132, C6orf47, C6orf52, C6orf62, C8G, C8orf44, C8orf58, C8orf74, C9, C9orf43, C9orf72, CA11, CA13, CA14, CAAP1, CAB39,
CABIN1, CABLES2, CACNA1A, CACNA2D4, CACNB1, CACNG7, CACUL1, CACYBP, CALB2, CALD1, CALHM3, CALHM5, CALM1, CALM2, CALM3, CAMK1, CAMK2B, CAMK2D, CAMSAP2, CAMTA1, CAMTA2, CANT1, CANX, CAPG, CAPN1,
CAPN1-AS1, CAPN15, CAPN2, CAPN8, CAPNS1, CAPRIN2, CARD10, CARD6, CARD8-AS1, CARS2, CASC11, CASC3, CASKIN2, CASP4, CASP7, CASP8, CASS4, CAST, CASTOR3P, CATSPER1, CATSPERD, CAV1, CAV2-DT, CAVIN3, CBLL1,
CBLN3, CBR3, CBR3-AS1, CBX3, CBX3P2, CBX4, CBX7, CC2D1B, CCAR2, CCDC102B, CCDC107, CCDC12, CCDC121, CCDC124, CCDC137P1, CCDC149, CCDC15, CCDC157, CCDC159, CCDC162P, CCDC163, CCDC171, CCDC174, CCDC18, CCDC190,
CCDC192, CCDC197, CCDC22, CCDC24, CCDC32, CCDC33, CCDC47, CCDC50, CCDC59, CCDC70, CCDC80, CCDC85C, CCDC86, CCDC88A, CCDC88B, CCDC90B, CCDC97, CCDC9B, CCL2, CCL24, CCL27, CCN1, CCN2, CCN5, CCNB3,
CCNC, CCND1, CCNH, CCNI, CCNJL, CCNL1, CCNQ, CCR3, CCR5AS, CCR7, CCRL2, CCSER2, CCT6A, CCT6B, CCT6P1, CD109, CD151, CD163L1, CD22, CD274, CD2AP, CD2BP2, CD3D, CD40, CD44,
CD53, CD55, CD59, CD63, CD63-AS1, CD68, CD70, CD81, CDC25C, CDC37, CDC37L1, CDC37L1-DT, CDC42EP1, CDC42EP2, CDC42EP3, CDC42EP4, CDC42SE2, CDC45, CDC73, CDCA2, CDCA3, CDCA5, CDCP1, CDH18, CDH26,
CDHR4, CDK11A, CDK13, CDK15, CDK17, CDK20, CDK4, CDK5RAP2, CDK5RAP3, CDK9, CDKL3, CDKN2A, CDKN2AIP, CDKN2B-AS1, CDKN2C, CDRT8, CDV3, CDYL, CEACAM19, CEBPA, CEBPA-DT, CEBPB-AS1, CELF1, CELF2, CELF3,
CELSR1, CELSR2, CELSR3, CENATAC, CEND1, CENPB, CENPH, CENPQ, CENPU, CEP104, CEP112, CEP135, CEP164, CEP164P1, CEP20, CEP350, CEP43, CEP70, CEP85, CEP95, CEP97, CEPT1, CERS2, CFAP161, CFAP251,
CFAP68, CFAP74, CFB, CFDP1, CFLAR, CFLAR-AS1, CHAMP1, CHCHD2, CHCHD2P1, CHD1, CHD9, CHEK1, CHEK2, CHI3L2, CHID1, CHILL1, CHKA, CHLSN, CHMP2A, CHMP3, CHMP4A, CHMP7, CHN1, CHN2, CHP1,
CHRM3, CHRM3-AS2, CHRM4, CHRNA4, CHRNA6, CHRNB4, CHROMR, CHST11, CHURC1, CHURC1-FNTB, CIAO2A, CIB1, CIB4, CIC, CIDECP1, CIITA, CIMAP1D, CINP, CIP2A, CIRBP, CIT, CITED2, CIZ1, CKS1B, CKS2,
CLASP1, CLASP2, CLCF1, CLCN3, CLCN4, CLCN6, CLCN7, CLDN12, CLDN14-AS1, CLDN2, CLDN5, CLDN6, CLDN7, CLEC16A, CLEC2D, CLEC4OP, CLIC1, CLIC2, CLIC4, CLIP1, CLIP2, CLIP4, CLK1, CLK2, CLK3,
CLK4, CLMP, CLN3, CLN6, CLN8, CLNK, CLP1, CLPB, CLPTM1L, CLTB, CLTC, CLU, CLUH, CLVS1, CMC1, CMIP, CNBD2, CNGA3, CNIH3, CNKSR1, CNN1, CNN3, CNOT12, CNPPD1, CNR2,
CNTN1, CNTRL, CNTROB, COASY, COG2, COG5, COG8, COL12A1, COL16A1, COL19A1, COL1A1, COL6A1, COL7A1, COL8A1, COMMD2, COMMD5, COMMD9, COPG1, COPS4, COPS5, COPS7A, COPS7B, COQ10B, COQ5, COQ8B,
CORO1C, CORO6, COTL1, COX16, COX6B2, CP, CPA4, CPA6, CPEB2, CPEB2-DT, CPED1, CPLANE2, CPLX2, CPM, CPNE2, CPNE4, CPOX, CPSF1, CPSF4, CPT1C, CPXM2, CRADD, CRAT, CRBN, CREB3,
CREB3L1, CREB3L2, CREB3L4, CREB5, CREBBP, CREBZF, CREG2, CREM, CRISP1, CRK, CRKL, CRLF2, CRLF3, CRLS1, CROCC, CROCCP3, CRPPA-AS1, CRTAP, CRYBB2P1, CRYBG1, CRYGS, CRYL1, CRYM, CS, CSAD,
CSF1, CSF1R, CSF2, CSF3R, CSGALNACT1-AS1, CSGALNACT2, CSGALNACT2-DT, CSMD1, CSNK1D, CSNK1E, CSNK1G3, CSRNP1, CSTBP1, CSTF1, CSTF2, CSTF2T, CSTF3, CSTF3-DT, CSTPP1, CT62, CTBP1, CTBP1-DT, CTDNEP1, CTHRC1, CTIF,
CTNNA1, CTNNA1-AS1, CTNNA2, CTNNB1, CTNNBIP1, CTNS, CTSA, CTSB, CTSC, CTSE, CTSF, CTTN, CTTNBP2, CTU1, CTU2, CUEDC1, CUL2, CUL3, CUL4A, CUX1, CWC25, CXCL16, CXCL8, CXorf65, CXXC1,
CXXC1P1, CXXC5, CYB561, CYB5D2, CYB5R2, CYBA, CYFIP1, CYP19A1, CYP1B1-AS1, CYP1D1P, CYP2R1, CYP39A1, CYP3A4, CYP51A1-AS1, CYRIB, CYTH1, CYTH2, CYTOR, CYYR1-AS1, DAAM1, DAB1, DAB2, DAGLA, DAGLB, DANCR,
DAPP1, DARS1-AS1, DAW1, DAXX, DAZAP1, DBI, DBIL5P, DBN1, DBNDD2, DCAF1, DCAF8, DCAF8-DT, DCAKD, DCBLD2, DCLK1, DCLRE1B, DCP1A, DCST2, DCTN1, DCTN1-AS1, DCTN2, DCX, DDAH1, DDAH2, DDB1,
DDB2, DDC-AS1, DDI2, DDIT3, DDIT4, DDR1, DDRGK1, DDTP1, DDX1, DDX10, DDX17, DDX19A, DDX19A-DT, DDX23, DDX24, DDX25, DDX27, DDX31, DDX39B, DDX39B-AS1, DDX39BP2, DDX3X, DDX42, DDX47, DDX5,
DDX56, DDX60L, DEAF1, DEDD, DEDD2, DEFB135, DEK, DENND1B, DENND2A, DENND2B, DENND3, DENND4A, DENND5A, DENND5B, DENND5B-AS1, DENR, DEPDC5, DEPP1, DERA, DESI1, DESI2, DGKD, DGKG, DGKQ, DGUOK,
DHRS11, DHRS13, DHRS2, DHRS3, DHRS9, DHX30, DIAPH1, DIAPH1-AS1, DIAPH2-AS1, DIAPH3-AS1, DICER1, DICER1-AS1, DIP2A, DIP2C, DIPK2A, DIS3L, DISC1, DIXDC1, DKFZP434A062, DKK1, DKK3, DLC1, DLEC1, DLG1, DLG1-AS1,
DLG4, DLGAP1-AS6, DLST, DLX1, DLX4, DMAC2L, DMAP1, DMBX1, DMGDH, DMPK, DMXL2, DNAAF5, DNAH11, DNAH12, DNAH5, DNAH7, DNAH8, DNAJB2, DNAJB5, DNAJB9, DNAJC11, DNAJC19, DNAJC30, DNAJC6, DNASE1,
DNASE1L1, DNASE1L3, DNHD1, DNM1, DNM2, DNMBP, DNMT3A, DNPEP, DNPEP-AS1, DNPH1, DOCK10, DOCK5, DOCK6, DOCK8, DOCK9, DOLK, DOT1L, DPH5, DPH5-DT, DPH6, DPH6-DT, DPM1, DPP3, DPP9, DPY19L1,
DPY19L4, DPYSL2, DRAP1, DRC8, DRC9, DRD2, DRG1, DRG2, DSC2, DSN1, DST, DSTN, DSTYK, DTNA, DTNA-AS1, DTNB, DTWD1, DTWD2, DUSP1, DUSP10, DUSP14, DUSP28, DUSP3, DUSP6, DVL2,
DVL3, DXO, DYNC1I2, DYNC1LI2, DYNLT4, DYRK1A, DYSF, DZIP1L, DZIP3, E2F6, EBPL, ECD, ECE1, ECE2, ECH1, ECHDC2, ECI1, ECM1, ECPAS, EDARADD, EDC4, EDEM1, EDN1, EDRF1-DT, EEF1A1,
EEF1A1P23, EEF1A1P25, EEF1A1P39, EEF1A2, EEF1DP5, EEF1E1, EEF2, EEPD1, EFCAB14, EFCAB14-AS1, EFCAB5, EFHB, EFHC1, EFL1, EFNA1, EFNA3, EGF, EGFL8, EGFLAM-AS5, EGFR, EGR2, EHBP1, EHBP1-AS1, EHBP1L1, EHD1,
EHD2, EHF, EHMT1, EIF1AD, EIF1AX, EIF2AK4, EIF2B3, EIF2B5, EIF2S1, EIF3A, EIF3D, EIF3E, EIF3I, EIF3J, EIF3J-DT, EIF4E, EIF4E3, EIF4EBP2, EIF4G1, EIF4G2, EIF4G3, EIF5, EIF6, EIPR1, ELAVL1,
ELAVL2, ELF1, ELF4, ELL, ELL2, ELMOD2, ELMOD3, ELN-AS1, ELOA-AS1, ELOVL1, ELOVL5, ELOVL6, ELOVL7, ELP3, ELP5, EMC4, EMC6, EMC9, EME1, EML1, EML2, EML5, EML6, EMP1, EMP2,
EMX2, EN2, EN2-DT, ENAH, ENC1, ENKUR, ENO1, ENO1-AS1, ENO2, ENO3, ENOPH1, ENPP2, ENPP3, ENSG00000004866, ENSG00000064489, ENSG00000100101, ENSG00000105988, ENSG00000111671, ENSG00000111850, ENSG00000116957, ENSG00000120709, ENSG00000124224, ENSG00000124593, ENSG00000130703, ENSG00000133961,
ENSG00000137843, ENSG00000145391, ENSG00000146147, ENSG00000148362, ENSG00000151067, ENSG00000156273, ENSG00000159216, ENSG00000163156, ENSG00000164393, ENSG00000167774, ENSG00000167807, ENSG00000169084, ENSG00000170919, ENSG00000174840, ENSG00000175779, ENSG00000176700, ENSG00000177337, ENSG00000177738, ENSG00000177822, ENSG00000181222, ENSG00000182621, ENSG00000183514, ENSG00000184220, ENSG00000186184, ENSG00000188086,
ENSG00000188185, ENSG00000188365, ENSG00000196085, ENSG00000196295, ENSG00000196605, ENSG00000197099, ENSG00000197912, ENSG00000198106, ENSG00000198948, ENSG00000199691, ENSG00000200084, ENSG00000201533, ENSG00000201581, ENSG00000201628, ENSG00000203363, ENSG00000203706, ENSG00000203761, ENSG00000203804, ENSG00000205622, ENSG00000205754, ENSG00000205794, ENSG00000206549, ENSG00000206828, ENSG00000213026, ENSG00000213172,
ENSG00000213786, ENSG00000214111, ENSG00000214533, ENSG00000214900, ENSG00000215067, ENSG00000215296, ENSG00000215440, ENSG00000216621, ENSG00000217041, ENSG00000217078, ENSG00000217801, ENSG00000218180, ENSG00000218996, ENSG00000219993, ENSG00000220204, ENSG00000220804, ENSG00000220871, ENSG00000221514, ENSG00000223398, ENSG00000223473, ENSG00000223485, ENSG00000223725, ENSG00000223745, ENSG00000223797, ENSG00000223899,
ENSG00000223910, ENSG00000224032, ENSG00000224063, ENSG00000224157, ENSG00000224311, ENSG00000224321, ENSG00000224415, ENSG00000224467, ENSG00000224493, ENSG00000224579, ENSG00000224671, ENSG00000224727, ENSG00000224897, ENSG00000225173, ENSG00000225216, ENSG00000225292, ENSG00000225511, ENSG00000225513, ENSG00000225642, ENSG00000225760, ENSG00000225806, ENSG00000225813, ENSG00000225914, ENSG00000225981, ENSG00000226074,
ENSG00000226193, ENSG00000226212, ENSG00000226435, ENSG00000226570, ENSG00000226580, ENSG00000226604, ENSG00000226652, ENSG00000226803, ENSG00000226822, ENSG00000226864, ENSG00000227014, ENSG00000227028, ENSG00000227036, ENSG00000227038, ENSG00000227243, ENSG00000227245, ENSG00000227248, ENSG00000227492, ENSG00000227540, ENSG00000227745, ENSG00000227775, ENSG00000227959, ENSG00000228027, ENSG00000228081, ENSG00000228111,
ENSG00000228169, ENSG00000228175, ENSG00000228242, ENSG00000228265, ENSG00000228274, ENSG00000228323, ENSG00000228327, ENSG00000228328, ENSG00000228350, ENSG00000228404, ENSG00000228420, ENSG00000228667, ENSG00000228750, ENSG00000228839, ENSG00000228917, ENSG00000229143, ENSG00000229152, ENSG00000229324, ENSG00000229407, ENSG00000229473, ENSG00000229559, ENSG00000229647, ENSG00000229715, ENSG00000230024, ENSG00000230216,
ENSG00000230309, ENSG00000230385, ENSG00000230400, ENSG00000230438, ENSG00000230530, ENSG00000230570, ENSG00000230641, ENSG00000230710, ENSG00000230731, ENSG00000230882, ENSG00000231034, ENSG00000231188, ENSG00000231471, ENSG00000231513, ENSG00000231747, ENSG00000231770, ENSG00000231920, ENSG00000232115, ENSG00000232455, ENSG00000232504, ENSG00000232508, ENSG00000232725, ENSG00000232787, ENSG00000232879, ENSG00000232912,
ENSG00000233117, ENSG00000233236, ENSG00000233275, ENSG00000233387, ENSG00000233396, ENSG00000233491, ENSG00000233509, ENSG00000233665, ENSG00000233684, ENSG00000233723, ENSG00000233797, ENSG00000233806, ENSG00000233858, ENSG00000233937, ENSG00000234017, ENSG00000234076, ENSG00000234142, ENSG00000234174, ENSG00000234193, ENSG00000234509, ENSG00000234569, ENSG00000234614, ENSG00000234695, ENSG00000234784, ENSG00000234811,
ENSG00000235035, ENSG00000235083, ENSG00000235108, ENSG00000235151, ENSG00000235159, ENSG00000235285, ENSG00000235408, ENSG00000235420, ENSG00000235497, ENSG00000235522, ENSG00000235549, ENSG00000235685, ENSG00000235911, ENSG00000236053, ENSG00000236056, ENSG00000236153, ENSG00000236269, ENSG00000236318, ENSG00000236347, ENSG00000236420, ENSG00000236591, ENSG00000236658, ENSG00000236750, ENSG00000236751, ENSG00000236790,
ENSG00000237094, ENSG00000237234, ENSG00000237259, ENSG00000237279, ENSG00000237352, ENSG00000237436, ENSG00000237747, ENSG00000237775, ENSG00000237892, ENSG00000237945, ENSG00000237947, ENSG00000238018, ENSG00000238045, ENSG00000238199, ENSG00000238220, ENSG00000238231, ENSG00000238266, ENSG00000239332, ENSG00000239569, ENSG00000239626, ENSG00000239899, ENSG00000239995, ENSG00000240216, ENSG00000240477, ENSG00000240875,
ENSG00000241146, ENSG00000241456, ENSG00000241539, ENSG00000241690, ENSG00000241907, ENSG00000242147, ENSG00000242242, ENSG00000242849, ENSG00000243193, ENSG00000243243, ENSG00000243251, ENSG00000243280, ENSG00000243479, ENSG00000243864, ENSG00000244036, ENSG00000244167, ENSG00000244479, ENSG00000244513, ENSG00000244541, ENSG00000244619, ENSG00000244879, ENSG00000245281, ENSG00000245526, ENSG00000245552, ENSG00000245750,
ENSG00000245904, ENSG00000245910, ENSG00000246250, ENSG00000246334, ENSG00000246560, ENSG00000246889, ENSG00000247199, ENSG00000247324, ENSG00000247844, ENSG00000248050, ENSG00000248275, ENSG00000248288, ENSG00000248458, ENSG00000248538, ENSG00000248807, ENSG00000248846, ENSG00000248884, ENSG00000248966, ENSG00000248996, ENSG00000249049, ENSG00000249069, ENSG00000249249, ENSG00000249333, ENSG00000249372, ENSG00000249406

Factor: FOSL1 (FOS like 1, AP-1 transcription factor subunit)
